TMED1 (Homo sapiens): relations recorded in curated interaction databases

TMED1 interacts with ADGRE5 (BioGRID) [PMID 33961781]; ATP2A3 (BioGRID) [PMID 33961781]; AVPR2 (BioGRID) [PMID 33961781]; BFAR (BioGRID) [PMID 32614325]; CD226 (BioGRID) [PMID 33961781]; CDK5RAP3 (IntAct/BioGRID) [PMID 28514442, 33961781]; CHST8 (BioGRID) [PMID 26186194, 33961781]; CREB3 (BioGRID) [PMID 33961781]; DDRGK1 (BioGRID) [PMID 32807901, 33961781]; DUOXA2 (BioGRID) [PMID 33961781]; E2F1 (BIND) [PMID 12808131]; E2F4 (BioGRID) [PMID 35253629]; EGLN3 (BioGRID) [PMID 26972000]; EXOC1 (IntAct/BioGRID) [PMID 27173435]; EXOC3 (IntAct/BioGRID) [PMID 27173435]; F2RL1 (IntAct/BioGRID) [PMID 28298427]; FGF17 (BioGRID) [PMID 33961781]; FGF3 (IntAct/BioGRID) [PMID 28514442, 33961781]; GORASP2 (BioGRID) [PMID 35271311]; GPR37 (IntAct/BioGRID) [PMID 28298427]; GPRC5B (BioGRID) [PMID 33961781]; HDLBP (BioGRID) [PMID 36244648]; HSCB (IntAct/BioGRID) [PMID 28380382]; HSPA1A (BioGRID) [PMID 32687490]; HSPA1B (BioGRID) [PMID 32687490].
TMED1 interacts with HSPA7 (BioGRID) [PMID 32687490]; IL1RL1 (BioGRID/HPRD) [PMID 8621446]; IQCB1 (IntAct/BioGRID) [PMID 27173435]; JPH4 (IntAct/BioGRID) [PMID 28514442, 33961781]; JUN (IntAct/BioGRID) [PMID 25609649]; KCNK1 (BioGRID) [PMID 33961781]; KIF14 (BioGRID) [PMID 31586073]; KLK5 (BioGRID) [PMID 33961781]; KLRD1 (BioGRID) [PMID 33961781]; LIPG (BioGRID) [PMID 33961781]; LTB4R2 (IntAct/BioGRID) [PMID 28298427]; NFKBIL1 (BioGRID) [PMID 33961781]; NKX2-5 (IntAct/BioGRID) [PMID 35140242]; NOD2 (IntAct/BioGRID) [PMID 30833792]; PDE2A (BioGRID) [PMID 33087821]; PLD4 (BioGRID) [PMID 35007762]; RAF1 (IntAct/BioGRID) [PMID 31980649, 36244648]; RNF26 (BioGRID) [PMID 32614325]; RNF5 (BioGRID) [PMID 32614325]; S1PR1 (BioGRID) [PMID 33961781]; S1PR4 (BioGRID) [PMID 33961781]; SAYSD1 (BioGRID) [PMID 33961781]; SEC23B (BioGRID) [PMID 9472029]; SGF29 (BioGRID) [PMID 33961781]; SHC1 (IntAct/BioGRID) [PMID 31980649].
TMED1 interacts with SMAD3 (IntAct/BioGRID/HPRD) [PMID 15231748]; SPPL2B (IntAct/BioGRID) [PMID 28514442, 33961781]; TAF1 (BIND) [PMID 12808131]; TGOLN2 (BioGRID) [PMID 35696571]; TMED10 (IntAct/BioGRID) [PMID 26186194, 28514442, 33961781, 35271311]; TMED2 (IntAct/BioGRID) [PMID 28514442, 33961781, 35271311]; TMED9 (BioGRID) [PMID 9472029, 33961781]; TPGS1 (BioGRID) [PMID 33961781]; TPST2 (BioGRID) [PMID 33961781]; TPTE (BioGRID) [PMID 27432908]; TPTE2 (BioGRID) [PMID 28675297]; TRIM67 (BioGRID) [PMID 36215168]; TSPAN2 (BioGRID) [PMID 33961781]; UBL4A (BioGRID) [PMID 23246001]; VAPA (IntAct/BioGRID) [PMID 26496610].